Hypoplastic myelodysplasia
Homo sapiens, Enrichr library DisGeNET

Set type: genes associated with a disease
Resource: https://www.disgenet.org

Genes (22):
- ASXL1 (ASXL transcriptional regulator 1)
- ATRX (ATRX chromatin remodeler)
- CSF3R (colony stimulating factor 3 receptor)
- DKC1 (dyskerin pseudouridine synthase 1)
- FANCG (FA complementation group G)
- GATA2 (GATA binding protein 2)
- GFI1B (growth factor independent 1B transcriptional repressor)
- HAX1 (HCLS1 associated protein X-1)
- JAK2 (Janus kinase 2)
- KIT (KIT proto-oncogene, receptor tyrosine kinase)
- MPL (MPL proto-oncogene, thrombopoietin receptor)
- NBEAL2 (neurobeachin like 2)
- RPS14 (ribosomal protein S14)
- RPS19 (ribosomal protein S19)
- RUNX1 (RUNX family transcription factor 1)
- SBDS (SBDS ribosome maturation factor)
- SF3B1 (splicing factor 3b subunit 1)
- SRP72 (signal recognition particle 72)
- TERC (telomerase RNA component)
- TERT (telomerase reverse transcriptase)
- TET2 (tet methylcytosine dioxygenase 2)
- TINF2 (TERF1 interacting nuclear factor 2)
